Neuroendocrine carcinoma of the cervix
Homo sapiens, Enrichr library Rare Diseases AutoRIF Gene Lists

Set type: genes associated with a disease
Resource: https://amp.pharm.mssm.edu/geneshot/

Genes (80):
GAN THRB MSH2 AFP KRAS BRCA2 SMARCA4 CEACAM5 TP63 NODAL KRT20 CD99 GATA3 GP6 U2AF1 MKI67 TP53 FOXN1 BRCA1 BCR PTGS2 ERBB2 NCAM1 INSM1 ARID1B
NOTCH1 OSCAR EGFR GFAP MEN1 CKAP4 KHK MST1R FHIT CXCR1 NCOA3 KY TTF1 POMC ASL TF HCCS MYC PTHLH PDC SMARCA2 CALCA CXCR2 PGR MTOR
APC BCL6 SLN BCL2 PTEN GP5 MCC CGA MYCN MUC6 POLE SRI PTH KIT BIRC5 IMP3 CDKN1A CD44 PIK3CA FES CDKN1B OAT CD5 PCNA ITCH
RB1 CDKN2A SOX2 MIB1 NKX2-1
